Organism: Xenopus laevis
Source: Alliance of Genome Resources disease annotations
Evidence codes: IEA electronic annotation

Associated genes (2):
- adgrg1.L (adhesion G protein-coupled receptor G1 L homeolog): implicated via orthology, IEA based on ADGRG1 (Hsa)
- adgrg1.S (adhesion G protein-coupled receptor G1 S homeolog): implicated via orthology, IEA based on ADGRG1 (Hsa)

Disease: complex cortical dysplasia with other brain malformations 14A
A complex cortical dysplasia with other brain malformations that is characterized by a global developmental delay with impaired intellectual development, motor delay, poor speech development, and early-onset seizures, often focal or atypical absence and that has material basis in homozygous mutation in the ADGRG1 gene on chromosome 16q21.
Identifier: DOID:0080922
Synonyms: BFPP; bilateral frontoparietal polymicrogyria; CDCBM14A; cerebellar ataxia with neuronal migration defect; complex cortical dysplasia with other brain malformations 14A, (bilateral frontoparietal)
Parent terms: is a autosomal recessive disease; is a polymicrogyria; is a complex cortical dysplasia with other brain malformations
